CDS1
Homo sapiens, miEAA, miRTarBase mature

microRNAs (3):
hsa-miR-335-5p, hsa-miR-223-3p, hsa-miR-324-5p
